Organism: Rattus norvegicus
Source: SMPDB, Enrichment Map gene sets
Note: members projected from human orthologs

Genes (5):
- Cept1 (choline/ethanolamine phosphotransferase 1)
- Chka (choline kinase alpha)
- Pcyt1a (phosphate cytidylyltransferase 1A, choline)
- Pcyt2 (phosphate cytidylyltransferase 2, ethanolamine)
- Pisd (phosphatidylserine decarboxylase)

Pathway: Phosphatidylcholine Biosynthesis
Identifier: SMP0014212
